# ZNF33A (zinc finger protein 33A)

Organism: Homo sapiens
Source: ChEA3 tissue library, pancreas
Content: genes co-expressed with the factor in samples of this tissue

Co-expressed genes (300):
CHD9, UBN2, MYCBP2, ZNF141, RC3H1, RCOR3, FGD4, NEK1, NCOA2, MCTP2, ANKRD17, VAV3, PTPN4, DICER1, PHC3, GRK3, VPS13A, MACROD2, FRY, KAT2B, KDM7A, ZNF708, ZNF721, SOX6, PTEN,
NIPBL, PHF3, EIF4G3, BCLAF3, ELK4, KLHL8, INO80D, EIF4E3, DENND4A, CEP350, CREBRF, ZNF91, SETD2, EPS15, RALGAPA1, RASGRP1, PARP8, XRN1, METTL15, UBR2, TTC39B, KMT2C, TMOD2, TNIK, GSAP,
RFX6, SATB1, ESRRG, ZNF430, ZNF782, PLCB1, BRD10, SLC9C1, LDLRAD4, APC, ZNF480, ZFP14, SENP6, PRR14L, DUSP19, ZNF626, NCOA1, FBXW7, PURA, CCDC7, SYNE1, RNASEL, ZNF248, AKT3, SCAPER,
SECISBP2, PLXNC1, LCORL, ARID1B, ZC3H6, DOCK10, REPS2, FBXL3, IRAK4, CYFIP2, USF3, SENP7, GPR18, TUT4, FOXN3, ATAD2B, CEP104, RORB, HIPK2, LRRC36, PDS5B, AK9, ASH1L, THUMPD1, CACNA1D,
RAB2B, DENND2D, PCMTD1, DENND4C, SPG11, USP33, KAT6A, EYA3, STAT4, PIK3C2A, KAT6B, MINDY1, PDE7B, SLF2, ARHGEF3, TAOK1, MYO5A, CCDC186, WDR17, ELF2, KLF12, PCGF5, USP25, SETX, RUNX1T1,
ZNF417, SESN1, NOSTRIN, PHACTR2, SYNJ2BP, DNASE1L3, RABEP1, PBRM1, ZNF280D, MTRNR2L8, COBLL1, SETDB2, TENT5C, HELZ, ZNF641, CREB1, LRBA, RP11-1305N21.3, TMEM232, KDM4C, DIAPH2, ZNF766, RP11-848G14.2, VLDLR, RNF19A,
EGFEM1P, HECW2, MTSS1, SMARCA2, KATNAL1, CD300A, WDFY3, PHIP, ZBTB37, ZCCHC2, SLAIN1, SFMBT2, GIT2, TTC3, BICRAL, KIAA0586, HERC1, SNX29, KIF21A, EVI5, ITSN2, PIBF1, VPS13D, ZNF568, SLC8A3,
GUCY1A1, MBD5, SYK, SHROOM4, PARD3B, RAPGEF6, DOP1A, ZNF33B, PRDM5, ARFGEF1, MYOM1, ZNF484, SIDT1, IGSF6, ZFP3, VPS13B, STAM2, DEPDC5, ZNF135, PIK3C3, GOLGA1, RORA, PRKCH, KMT5B, STPG2,
SAMD3, PCM1, CYP4V2, GNG2, PGR, TCP11L2, FRRS1L, ZNF41, EPB41L3, CYCSP38, TUT7, ZNF37A, CSRNP3, MTR, ZNF605, UNC79, SOS2, ZNF253, ZMYM2, HEATR5B, NYAP2, REV3L, GPATCH2L, GPRIN3, MTCYBP14,
FAM117B, C3orf86P, WDFY2, SSH2, PHF11, NBEA, ELF1, VPS13C, MTMR7, MAN1A2, ITPR1, AC136289.1, CEP162, ERC1, RAB27A, EPG5, RP4-814D15.1, IMPG2, ZNF737, STAU2, RP3-399J4.1, MARCHF1, GLT1D1, PATJ, AP000769.1,
BACH2, BRD7, FAM13B, MTND4P16, RP11-10G15.4, NAPB, MTMR10, DMXL2, ZDHHC21, RP11-244H3.4, BMS1P17, STX17, BCO2, GIGYF2, FER, SLC16A12, QRSL1P3, BRWD3, BBS9, ZNF407, C6orf163, CNOT6L, USP34, ROCK1, LDB2,
AHI1, CCDC91, CEP126, CPEB3, MMAA, ANKRD12, CBLB, RICTOR, ZNF490, HMBOX1, ZEB2, TACC1, CCDC172, EZH1, GUCY1B1, MPP7, MEIS1, ANKRD13A, DENND1B, GNAQ, CA5B, TET2, PIAS1, RNF20, NUDT3
